Set: MP_DECREASED_MEMORY_MARKER_CD4_NEGATIVE_NK_T_CELL_NUMBER
Species: Mus musculus
Database: MSigDB 2026.2.Mm, Mammalian Phenotype Ontology
Description: reduction in the number of memory-marker CD4-negative NK T cells with a CD44+ CD62L- phenotype
Exact source: MP:0013513

Members (10):
- Abcg8 (ATP binding cassette subfamily G member 8)
- Clpp (caseinolytic mitochondrial matrix peptidase proteolytic subunit)
- Sik3 (SIK family kinase 3)
- Bach2 (BTB and CNC homology, basic leucine zipper transcription factor 2)
- Mettl5 (methyltransferase 5, N6-adenosine)
- Gimap6 (GTPase, IMAP family member 6)
- Gmds (GDP-mannose 4, 6-dehydratase)
- Nub1 (negative regulator of ubiquitin-like proteins 1)
- Cog6 (component of oligomeric golgi complex 6)
- Hbs1l (Hbs1-like (S. cerevisiae))
